Organism: Mus musculus
Source: miEAA, miRWalk GO mature

microRNAs (5):
mmu-miR-136-5p mmu-miR-425-5p mmu-miR-541-5p mmu-miR-758-3p mmu-miR-9-5p

microRNA set: GO0005521 lamin binding
